Organism: Xenopus tropicalis
Source: Alliance of Genome Resources disease annotations
Evidence codes: IEA electronic annotation

Associated genes (1):
- alpl (alkaline phosphatase, liver/bone/kidney): implicated via orthology, IEA based on ALPL (Hsa), Alpl (Mmu)

Disease: adult hypophosphatasia
A hypophosphatasia that has material basis in a heterozygous or compound heterozygous mutation of the ALPL gene on chromosome 1p36.12.
Identifier: DOID:0110913
Synonyms: mild hypophosphatasia
Parent terms: is a hypophosphatasia
